drinking behavior
Homo sapiens, Gene Ontology annotations

The specific behavior of an organism relating to the intake of liquids, especially water.

Identifier: GO:0042756
Synonyms: drinking behaviour
Parent terms: is a feeding behavior
Child terms with annotated genes: angiotensin-mediated drinking behavior (2)
Aspect: biological process
Evidence codes: IEA electronic annotation; ISS sequence or structural similarity

Genes annotated directly (3):
- APLN (apelin): involved in, ISS; IEA
- SLC24A4 (solute carrier family 24 member 4): acts upstream of, ISS
- TMEM63B (transmembrane protein 63B): involved in, ISS; IEA

Genes annotated directly: involved in, IEA (11):
UCN PENK EN1 DRD2 NPY CARTPT TACR3 HCRT GAL OXT PNOC

Further genes annotated to more specific terms (2):
TACR1, ACE2
